Kinase: TBK1 (TANK binding kinase 1)
Species: Homo sapiens
Database: KEA3, prePPI library
Content: binding partners predicted by PrePPI

Interacting proteins (727):
TICAM1 SNX2 CX3CL1 DERL1 CAMP MAP1LC3B TXLNG CD47 MAP2K4 CSNK1G3 HIPK3 CAB39 SUMO1 PPP1R2B PLEKHA1 SKAP1 F2R TBC1D15 CSNK1A1 RPS27A RB1 PTK2 ODF2 ANKRD28 MAPK1
STAT1 RICTOR MAP4K3 TTK NPC2 TCERG1 LY96 HSPD1 RNF31 NCF1B RNF168 CEP152 SUMO2 TLR1 MOB4 H2BC10 SSX2IP CEP63 SELENOS PLA2G2A VAV3 CREBZF RNF135 EZR TFG
TNFRSF1A BAG5 NOD2 BTK URI1 LAG3 RARS1 SOX2 ENO1 SOCS3 THOC2 IPO7 SKP1 CRK AGTR1 FES MAP3K20 RIPK1 HGS UBTD2 DENND5A AIDA PRP4K ABI1 B2M
APP MASTL TNIP1 TBK1 TADA2A ATM TRAF3IP2 FLNA PPP6R2 ING2 CDK13 SOCS4 NOD1 ATP1B1 NONO ERBB3 IRF5 FGR PAK3 EIF2AK3 AFAP1L2 PSMA4 RBBP6 PDE5A NDFIP2
YWHAB PKNOX1 EXOC2 FXR2 BRAF FGFR1 YWHAZ FRS2 BCL3 USP15 UBXN2A PDCD6IP SHOC2 NCOA2 CHMP2B RAP1B WWP1 CD3E ROCK2 HACD3 ZDHHC13 ITCH PRKRA USP1 BBOX1
TAP2 CEP135 VARS1 DCLK1 MAP3K5 NBR1 STK11 MAP3K2 IL1A MIER1 UBE2V2 HMGB2 HMMR TLR6 MAPK6 VCP PKN2 FYN PVR CD4 POLR3G LCORL CHUK STX11 MAP4K5
LDHB PLD1 RPS6KB1 PRKAA1 TLR7 NEDD4L CDK8 KPNA1 PKN1 CCT6A RARA CD8A DYRK1A LCOR RELA HHEX PKM TRAF5 ATP5F1A HIF1A ATP2C1 SP110 RNASEL IFNK CEP44
ATG9A PRKCI TIFA SH2B2 USP2 ACVR1B ILK IRF4 UBXN4 LPAR3 ITK CDK17 CIDEA TP53 RBBP5 CCDC8 LIG4 IGF1R RIPK3 SCLT1 SPOPL PINK1 TOMM70 CUL5 TLR8
WAPL USP7 SDE2 ACP5 TUBB STAT3 AKTIP HCK ISG15 DNAJC3 IL6R CCL8 MYLIP MX1 RNF11 CXCL10 RNF6 DR1 PLSCR1 CYLD DNAJB14 CNTROB PPP6R1 XIAP LETM1
NECTIN2 PTPN22 JAK2 PIK3R1 SRPK2 IFNAR1 HNRNPM PROS1 MAP3K4 PSMA2 ACIN1 STX3 UBQLN2 LAMTOR3 MRPL9 H2BC21 STUB1 TNIP3 STAT5B RPS6KC1 SMAD4 PEX13 BCAR1 HSPA8 TLR4
IL6 GTF2E1 G3BP2 GLMN TNFAIP3 UBC TLR5 PRKCQ KALRN COPB1 FMR1 CRTAM CCL4 CCT2 TLR9 POLR3D NCOR1 BIN3 RCOR1 UBE2N GJA1 NEK9 SLC25A5 PPP1R12A FN1
NEK7 KIT PAK1 RGL2 S100A14 KPNA2 TOP1 EP300 CALCOCO2 HBEGF FER TRAIP C18orf32 SFPQ GRB10 PPP1R2 ADRB2 SNIP1 TRIB3 RIOK2 ANKRD17 IRAK2 CDKN2AIP TNF RPL11
ITSN1 CASP3 HMOX1 SH3RF1 PIK3CB UBE2G1 LILRB1 YWHAQ CLK4 ESR1 NEDD4 ELF1 PRKD3 TAX1BP1 MBL2 MOG CUL3 RPS8 A2M UPF2 IFI44 INPP5D MIB1 CREB3L1 USP47
RASA1 RAD23B CCNT2 NKIRAS1 IFIH1 BAG3 AKIRIN2 THY1 BAG4 RUVBL2 MAST4 USP38 IGF2BP3 UFM1 HNRNPK NUB1 RAB18 POLR3B PLS3 PRKN MAP3K8 RNF41 PLK1 TRADD BLOC1S6
GTF2H1 DMPK PLK2 SP100 C4BPA IL1B LYN KIN UBB RAB1A ROCK1 SPN SCYL2 PTPN11 IRF9 BMPR2 PRG3 EPHA3 CD81 NCK1 SAMHD1 PRRX1 C5AR1 CUL4A CUL2
RIPK2 BIRC7 USP14 ERAP1 IFNAR2 IFNB1 RPS18 KPNB1 MAP2K1 ARRB2 PDPK1 VCAM1 MRPL47 C1RL AZI2 AR MED4 CD226 CXCR4 IRF7 POLR3F PSMC2 STX12 FBXO7 RPL7
YES1 PDCD10 PRDX1 CDC37 PHKG2 TANK TIA1 TUBB4A ACVR2A HSP90AB1 P2RX7 TGFBR2 SYK UBQLN1 UBE2A STK4 CCL20 CCT8 MIB2 MAP3K3 STK38 BRCC3 STIL RB1CC1 CSNK1D
EEF1D EBI3 NEK6 NCK2 CD86 TCP1 MALT1 MAP3K7 CDK6 CAND1 BRCA1 OPTN YWHAG TGFBR1 MAVS CD80 GTF2B IKBKB SLC20A1 APOA4 UBD YWHAH ATR IRF3 HSPA4
UBR3 CASP10 CREBBP MAP3K1 OFD1 PRPF40A SRPK1 MARK3 NLRP4 RNF34 GCH1 CCT7 STAT2 LITAF RBCK1 PTPRC SRC PIK3CA RAD23A TAOK3 TRIM38 PLA2G4A LCK USP9X LIF
RYK UNC93B1 IL10 UBE2D2 MUL1 INSR GRB2 EGFR SYNCRIP AGO2 BMPR1A NCF1 SATB1 RHOC TRAF2 UBE3A TLR3 IRF1 CD28 RBL1 MAP3K14 SLK IKBKG VPS4B STAT6
MTPAP PRKCD IQUB PIK3C2A MAFG TAP1 UBE2I KLRK1 CD1D OASL RAB5A SPG21 NINL TRAF6 HERPUD2 BECN1 NFKB1 BCL10 CDC42BPB IFIT3 HDAC1 UBFD1 GOLT1B THBS1 PSMD1
NFX1 TRAFD1 POLR3A TXLNA AXIN1 DTX4 PPP6C TMEM9B LMBRD1 CBLB PAK2 PPM1A CADM1 TNFSF10 NFE2L2 STK38L BTRC RIGI PPP2CA ARFIP1 APOBEC3C CUL1 CD46 SMAD3 PML
RPS6KA3 CCT3 STX19 CSNK2A1 IL27RA APBA3 FKBP1A RAC1 CREB1 BIRC2 TRIM10 IL6ST STX6 MBP SLA2 CCNT1 RAF1 RNF8 CCL5 TAB2 ETS1 WDR48 EIF2AK2 RNF146 SIKE1
CSNK2A3 TRIM27 TARS1 CARD9 UBE2K IFNGR1 NFKBIA RPLP0P6 STAT5A USP8 HLX VAPA TRAF1 SNX6 MICA HERC2 CCL2 SETD2 PRKACB OSMR KAT2B CASP1 IFNG DYNC1H1 DUSP3
LATS2 PTEN TRAF3 PPP5C MTOR CCL11 SCYL3 SASS6 CDK2 CLEC7A MDM2 SNX4 ERBB2 PLCG1 IRAK1 PDCL3 CEBPG SH2D1A USP24 PSMD10 VCPIP1 DDX3X CDC42BPG CLK1 PLCG2
MAX KCTD5 TAF1 MAP3K9 SOCS1 ING3 ECT2 IFI35 PRKCB IRAK3 HIPK2 VRK2 STK3 DLG1 OXSR1 REL CEP128 TLK1 HERPUD1 PRKCA CARD11 HSP90AA1 HSPA9 UBE2D3 PSEN2
GAPDH IL15 UBE2V1 SIRT1 CFLAR CD276 WASL HSPA5 STING1 AGGF1 MAPKAPK5 PSEN1 YWHAE LGALS3BP TSG101 CCT4 NFKB2 PIM2 UBE2D1 CD55 STX7 APC NPM1 TRIO CCT5
TRIM28 SQSTM1 POLR3C IKBKE SP1 RPS5 CTNNB1 TRIM13 RPL13 TRIB1 PSIP1 SNCA PTK2B MSN APOA1 RHOA CEBPB NTRK1 ATP6AP2 THOC1 CDC7 RAB27A ZDHHC17 XPO1 MAST2
NPC1 FAF1 BCL6 TEK NFATC2IP DNAJA1 CDK7 C3AR1 CASP8 SKA2 TRIB2 RTN4 IL12A ATF1 GSK3B LAMTOR5 PELI1 RUVBL1 TBKBP1 HCLS1 TLR2 H2BC12 SOCS5 AKT1 ADAM17
IRAK4 ZAP70
